ASCL3 (achaete-scute family bHLH transcription factor 3)
Homo sapiens, ChEA3 tissue library, skin

Content: genes co-expressed with the factor in samples of this tissue

Co-expressed genes (300):
CTC-281F24.5 NCAPD2 PROZ KPNB1 ANKRD52 FOXM1 OR2W6P SPEM1 XPO6 SPEM2 ATN1 RP11-357E16.1 EMC1 RP11-551L14.7 RP11-690I21.1 CTD-2318O12.1 SSRP1 RBMY2QP FKBP4 NSD2 LRRC59 RACGAP1 ATXN2L EIF4G1 CPSF7
OR1F1 TP53TG5 SF3B3 ZC3H18 NUP188 PRRC2A PVR LMNB2 SLC35E1P1 RPL23AP81 KIFC1 ACTN1 TSSK5P EWSR1 MYH9 GANAB TRBV5-8 CCDC116 NDOR1 UGGT1 AC010642.2 ASXL1 MKI67 RP11-242D8.2 MSN
TRIO RAVER1 RP11-570J4.1 AMH PLK1 PIP5K1A CEP55 FLNA RP4-663N10.3 ASB1 LASP1 GBF1 ATAD2 HSFX1 RP4-740C4.5 TEAD4 SBK2 PRPF8 CTC-756D1.1 INPPL1 IQGAP3 ANLN PSMD2 PPRC1 NOP2
SEC16A SIGLEC22P CCN1 RBM14 MPRIP CENPO RP11-667M19.9 CANT1 KIF18B ERLIN1 AFAP1 SF3A1 SRCAP C11orf42 HIRA NOMO1 GALNT2 OSMR KLC2 OR14K1 DPY19L2P5 ACTN4 SF1 CCAR2 RHOQP1
PTMS RP11-110I1.5 TOP2A U2AF2 ACIN1 OR14A2 TPX2 LMNB1 POFUT1 RP13-685P2.7 CMTM1 OR8K3 GTPBP2 MCIDAS SEC24C KIRREL1 FAM120A CKAP5 NCAPH UBE2Z LENEP BCAR1 KHSRP NKX6-1 TSPY20P
EDC4 LRRIQ4 SYMPK ZC3H7B MED1 RP11-173M1.5 ATP13A3 SNRNP200 ERGIC1 LAMC1 RECQL4 AARS1 TPM4 RP11-56M3.1 CDRT15 POLE TROAP PCNX3 LL0XNC01-240C2.1 TLN1 GNB1 HNRNPUL2 CTPS1 CT47A7 RP11-38J22.2
HCFC1 UAP1 RP1-34B20.19 USP10 VAV2 LINC02693 GTSE1 CIZ1 DDX12P STIP1 MDC1 FAM168B ESPL1 DDX23 AP2B1 BEND3P3 INCENP MAST2 PPM1AP1 AP2M1 SMC4 TAF15 POLR1A PTBP1 RP11-576N17.3
CFL1 SCRN1 CALM3 CTD-2228K2.1 FSTL1 B4GALNT1 ADIPOR2 RANGAP1 FLII LIME1 RP11-1348G14.6 CAD OVOL3 TMED7-TICAM2 CTC-370J7.1 DNMT1 TRIP13 ATP2A2 TCOF1 RP11-475I24.7 ILF3 TACC3 TMEM184B RP11-434D2.10 TGIF2LY
NMT1 SEC14L1 SLC7A6 TMPOP2 LSM14B FANCA RCC1 PFN1 USP5 ZAR1L SPAG5 RP11-589M2.1 COTL1 SRGAP2D PPP3R1 ODF2 HDGF PPP1R18 SAFB UBN1 RP4-663N10.2 CDC45 CAVIN1 FLNC FUS
EXT2 RP11-564D11.3 ZNF512B VCP GTF2H4 PRKACA NACC1 NAA40 KIF4A DHX9 ARHGEF2 CHTF18 ESYT1 PPBPP1 CCNA2 RP11-295D4.7 AC006449.1 AC006449.2 MYBL1 RP11-19N8.3 ITGB1 RP11-603B24.2 SMARCD1 HASPIN NDST1
XXBAC-B562F10.11 PDLIM7 ALCAM RFWD3 DBN1 SRP68 SETD1A AC008694.3 CNOT3 TNRC18 SPEG SPATA25 DNAJC11 DLST DCAF7 PSMD3 CSNK1D DROSHA SRRT GCN1 MARS1 PRPF19 GLYR1 PIEZO1 RIC8A
DHX38 EFTUD2 UBQLN1 HGFAC SF3B4 ADCY3 RNF145 SMIM23 MTHFD1 AC005237.2 ZBTB12 PTGES3P5 QSOX1 GNG13 CHERP FRMPD4 NLGN2 ENO1 AK4P1 OCRL SART1 CORO1C NOL6 IRS1 HNRNPL
